# tau-protein kinase activity

Organism: Drosophila melanogaster
Source: Gene Ontology annotations
Aspect: molecular function
Evidence codes: IBA biological aspect of ancestor; IDA direct assay; IEA electronic annotation

Catalysis of the reaction: ATP + tau-protein = ADP + O-phospho-tau-protein on serine and threonine residues.

Genes annotated directly (6):
- gskt (gasket): enables, IEA
- KP78a (KP78a): enables, IBA
- KP78b (KP78b): enables, IBA
- lok (loki): enables, IDA PMID:20159774
- par-1 (par-1): enables, IDA PMID:12874119; IDA PMID:28222093; IBA
- sff (sugar-free frosting): enables, IBA

Identifier: GO:0050321
Synonyms: [Tau protein] kinase activity
Parent terms: is a protein serine/threonine kinase activity
